# hsa circ 0005986

Organism: Homo sapiens
Source: miEAA, NPInter mature

microRNAs (1):
- hsa-miR-129-5p
